Organism: Homo sapiens
Source: ChEA3 tissue library, brain
Content: genes co-expressed with the factor in samples of this tissue

Co-expressed genes (300):
TMEM132E, SLC18A3, PLD4, SNCG, FXYD7, SUSD2, NEFH, HSPB7, NEFHP1, NEFM, SYNDIG1L, LINGO4, PCP4L1, ISL2, NEFL, MNX1, RP5-1121H13.1, OTOF, SYT3, RP11-834C11.12, HTR3A, MAP7D2, BUD13P1, SLC5A7, RP11-421E17.4,
UTS2, OMP, IFITM10, PRPH, CPNE6, PHOX2B, RP4-673D20.5, FAM30B, CLUHP5, ARHGAP36, TUBB3, HSPB6, SNX10, ADRA1D, TMEM179, ACHE, REEP1, ATP8A2, KCNK3, SCN4B, RET, P2RX3, JAG2, VAMP1, SCN9A,
KLC1, FNDC10, CNST, GNAL, IGHG3, SLC9A7, CRTAC1, ONECUT2, TNS1, HSPA12A, NCOA7, CPEB1, CMIP, MXRA7, UCHL1, SEZ6L2, SLIT3, COX6CP13, HOXC5, SV2C, CCDC92, TPD52L1, ELAVL4, INPP5F, BSCL2,
L1CAM, BEX5, TSPAN33, PCBP4, SHC2, FBXO2, GPC5, KCNA1, XK, MAP1LC3A, BMPER, VAT1L, SLC7A14, KIF26A, MAPRE2, USP5, SDR16C5, RTN4, NGFR, OPRL1, TMX4, ELAVL2, THY1, ATP8A1, RP11-178D12.2,
MAP9, SYT4, KIF5C, TCAF1, ADCY5, ELMOD1, EPB41L1, DYNC1I1, CACNB1, EHD3, PPP2R2B, RTN1, CABP7, DCLK1, RP11-666A8.11, PPP1R12B, STMN2, TSPAN8, NSG1, SYT11, RIMKLA, GFRA1, SGIP1, INA, ATP13A2,
TMEFF2, TMEM130, PRSS3, SLC4A3, AHNAK2, SARAF, XKR7, RP11-352E6.2, MYO18A, FRY, FABP3, CDS1, CACNA1H, RAB3D, PRUNE2, TMEM233, NCAM1, RP11-375N15.1, C14orf132, CHGA, MAPRE3, DUSP8, RASSF5, BASP1, CALCB,
GLRA2, ACSL6, DLC1, SPOCK3, ACSL4, RBFOX1, TAPT1, GOLGA7B, ATCAY, ATP6V0A1, CELF3, LHFPL4, MCAM, ELOVL4, CDKN2D, SSTR3, SEMA3C, RTN2, CLCN4, PTPRN, CALY, SLC35F3, PTPN5, CLTB, FNDC4,
SLC2A6, CELSR3, GABRB3, NELL1, CHODL, CALCA, PRKACA, ADAM23, ENTPD3, NCEH1, VSX2, RPRM, PPP2CA, ABCA3, ABCG8, PHACTR3, TMEM59L, CARMIL2, PLD3, IMPDH1, CCSER2, MTMR6, FAM219A, KIF21A, RUNDC3B,
SUSD4, CPLX1, RNF157, ME1, CEND1, ATL1, ASPHD1, G3BP2, SLC9A6, GNAO1, RAB6A, ECEL1, PRKAR2B, AL354828.2, RAB6B, MAPK8IP2, KIF3A, GPR155, MARCHF2, MYO9A, SPTAN1, DGKB, CPEB3, UBE2QL1, CAMK2G,
KCNAB1, AC136612.1, NACAD, MT1X, ST8SIA3, SACK1A, TMEM35A, SNPH, MAPK8, YWHAG, AL132640.1, TPPP3, CHAT, GDI1, ATP6V0E2, NXPH4, CAMSAP3, TMEM132A, CHRNB2, TSC22D3, RAB12, PYGB, ACTR1A, CTIF, CNTN2,
PCSK2, CLASP2, TUBB2A, CACNA2D1, ELMO1, KIF3C, ANKRD52, FBXO44, APBB3, PPP3CA, SERINC3, MRGPRE, LMBRD2, HTR2C, TRPV2, RIMBP2, DRD1, CDK5R2, DYNC1H1, WFS1, RP11-486A14.1, HOXC8, PALM, GP1BB, EPB41L3,
MAP2K4, ATP2B1, RNF128, GPR149, ENO2, TSPAN13, FCHSD1, PODXL2, KAAG1, CNBD1, HSPB8, VWA5B2, RAB3C, RHBDD2, DCTN1, MAST1, KIF1A, TLCD3B, ANO3, NEBL, PREPL, ATP6V1A, RP11-217O12.1, AKAP6, SLC8A3

Transcription factor: RXRG (retinoid X receptor gamma)
